Organism: Mus musculus
Source: MSigDB 2026.2.Mm, Mammalian Phenotype Ontology

Members (10):
- Runx2 (runt related transcription factor 2)
- Sox9 (SRY (sex determining region Y)-box 9)
- Alx4 (aristaless-like homeobox 4)
- Duox2 (dual oxidase 2)
- Pitx1 (paired-like homeodomain transcription factor 1)
- Chst12 (carbohydrate sulfotransferase 12)
- Kl (klotho)
- Pappa (pregnancy-associated plasma protein A)
- Lrrk1 (leucine-rich repeat kinase 1)
- Arid4a (AT-rich interaction domain 4A)

Set: MP_SMALL_PUBIS
reduced size of the forward portion of either of the hipbones, at the juncture forming the front arch of the pelvis
Exact source: MP:0004692
